Organism: Homo sapiens
Source: Enrichr library Rare Diseases GeneRIF ARCHS4 Predictions
Set type: genes associated with a disease
Resource: https://www.ncbi.nlm.nih.gov/gene/about-generif

Genes (200):
ABCC1 ABCD1 ABL1 ACTN1 ACTN4 ACTR2 ADAM9 AKT1 ANKRD52 ANO6 ANXA5 APH1A APLP2 APP ARHGAP31 ARHGEF11 ARHGEF2 ATP13A3 B4GALT5 BLTP2 CALR CALU CAPN2 CAPNS1 CAST
CAVIN1 CD151 CD44 CD63 CD81 CDC42BPB CDC50A CHMP4B CHPF2 CKAP4 CLCN7 CLIC4 CNOT12 COL4A2 COPG1 CRTAP CTNNA1 CTNNB1 CTNND1 CTSA CTSZ CYFIP1 CYTH3 DAB2 ECE1
ECM1 EHD2 EHD4 EMILIN1 EMP1 ENG EPAS1 EVC EXT1 EXT2 FAM120A FKBP10 FLII FLNA FN1 FNDC3B FOSL2 FRMD6 FSTL1 GALNT2 GANAB GNB1 GNG12 GNS GPR107
GRINA GRN HDLBP HEG1 HEXB IGF2R IL13RA1 INF2 INPPL1 ISY1-RAB43 ITGB1 ITGB5 KIRREL1 LAMB1 LAMB2 LAMC1 LAMP1 LASP1 LGALS1 LIMA1 LMNA LRP1 LRP10 LRRC59 MAPKAPK2
MGAT1 MGAT4B MINK1 MLEC MMP14 MOGS MRC2 MVP MYH9 MYO1C MYO1D MYO1E MYO9B MYOF NAGLU NBL1 NDST1 NFE2L1 NIBAN2 NOMO1 NOTCH2 NUCB1 OSMR P4HB PACSIN2
PALM2AKAP2 PARVA PDCD1LG2 PDIA3 PI4K2A PICALM PKM PLCB3 PLEKHM2 PLOD1 PLOD3 PLXNB2 PLXND1 PNPLA6 PPARD PSAP PTTG1IP PXDC1 RAB35 RAB5C RAD23B RHOC RRBP1 SASH1 SDF4
SEC61A1 SELENON SEPTIN9 SERPINH1 SH3BP4 SH3PXD2A SH3PXD2B SHC1 SLC12A4 SLC39A7 SLC4A2 SNX33 SNX9 SPSB1 SRC SUPT6H SURF4 SYDE1 SZRD1 TAOK2 TBC1D2B TFE3 TGFBR2 TGOLN2 TIMP2
TLN1 TM9SF3 TMBIM1 TMEM127 TMEM63B TNIP1 TNS3 TPD52L2 TPM4 TRAM1 TRAM2 TRIM25 TRIO TRIP10 TRIP12 TSPAN4 TTYH3 UBE2Z UPF1 VAT1 VIM WDR1 YKT6 ZC3H7B ZDHHC5

Set: Halo nevi
